# ARL1

Organism: Homo sapiens
Source: miEAA, miRTarBase mature

microRNAs (10):
hsa-miR-20a-5p hsa-miR-24-3p hsa-miR-20b-5p hsa-miR-17-5p hsa-miR-93-5p hsa-miR-381-3p hsa-miR-769-5p hsa-miR-519d-3p hsa-miR-130b-3p hsa-miR-106b-5p
